coenzyme A transmembrane transport
Danio rerio, Gene Ontology annotations

The process in which coenzyme A is transported across a membrane. Coenzyme A, 3'-phosphoadenosine-(5')diphospho(4')pantatheine, is an acyl carrier in many acylation and acyl-transfer reactions in which the intermediate is a thiol ester.

Identifier: GO:0035349
Synonyms: coenzyme A membrane transport
Parent terms: is a coenzyme A transport; is a purine-containing compound transmembrane transport
Child terms with annotated genes: mitochondrial coenzyme A transmembrane transport (1)
Aspect: biological process
Evidence codes: IEA electronic annotation; ISS sequence or structural similarity

Genes annotated directly (3):
- slc25a17 (solute carrier family 25 member 17): involved in, IEA
- slc25a17l (solute carrier family 25 member 17-like): involved in, IEA
- slc25a42 (solute carrier family 25 member 42): involved in, ISS
